# TG(20:0/24:1(15Z)/20:3n6)

Organism: Homo sapiens
Source: Harmonizome dataset HMDB Metabolites of Enzymes
Set type: metabolite
Association: protein-metabolite associations by manual literature curation
Measurement: association by literature curation

Genes (34):
APOA4 LIPC PLB1 APOC3 CETP APOA1 DGAT1 CEL LIPG MGLL MOGAT2 PNLIPRP2 APOA5 CES1 MOGAT1 CPT1B LIPA LIPF MOGAT3 LPL PNLIP SLC27A1 APOE CPT2 PNPLA4
DGAT2 APOB LIPE MTTP CD36 CPT1A PNLIPRP1 PNPLA3 P4HB

Link: http://www.hmdb.ca/metabolites/HMDB45855
